GO term: histone H4K12 methyltransferase activity
Species: Mus musculus
Database: Gene Ontology annotations
Description: Catalysis of the reaction: S-adenosyl-L-methionine + histone H4 L-lysine (position 12) = S-adenosyl-L-homocysteine + histone H4 N6-methyl-L-lysine (position 12). This reaction is the addition of a methyl group to the lysine residue at position 12 of the histone H4 protein.
Identifier: GO:0140984
Synonyms: histone H4 lysine 12-specific methyltransferase activity; histone H4K12 methylation; histone lysine N-methyltransferase activity (H4-K12 specific); histone methylase activity (H4-K12 specific); histone methyltransferase activity (H4-K12 specific); histone-H4K12 methyltransferase activity
Parent terms: is a protein-lysine N-methyltransferase activity; is a histone H4 methyltransferase activity
Aspect: molecular function
Evidence codes: IEA electronic annotation; ISO sequence orthology; ISS sequence or structural similarity

Genes annotated directly (1):
- Hemk2 (HemK methyltransferase 2, ETF1 glutamine and histone H4 lysine): enables, ISS; IEA; ISO
